ZNF610 (zinc finger protein 610)
Homo sapiens, ChEA3 tissue library, endocrine glands

Content: genes co-expressed with the factor in samples of this tissue

Co-expressed genes (300):
CTB-52I2.4, PEX39, ADGRF3, CYB5D2, PPP1R3E, CDADC1, BLACE, ZNF181, MTERF2, WDR5B, TOR2A, UBTFL8, NPHP3-ACAD11, GALT, CRYL1, CRADD, AC009961.2, AC005176.2, C9orf152, NANOGNB, POTEJ, GOLGA2P9, MSRB2, RP11-20O24.1, DHPS,
RP11-336N8.3, C11orf65, RP3-423B22.5, RP11-204C16.4, TBC1D23, EEF1B2P1, LSMEM2, SIRT3, CTD-2643K12.1, RAX2, TUBA5P, EPS15P1, SAXO1, CTNND2, BPIFA4P, RPS7P14, CRYBB3, RP11-475E11.9, HNRNPCL3, CTD-2620I22.2, FTLP14, AC003002.4, PON3, BCRP8, DIPK1C,
ZNRF2P3, AKR1B1P1, ANKRD34C, TLK1P1, ROPN1, RP13-444K19.1, LRRC53, GNAT2, APOA5, RP11-863K10.4, SETP3, OLFML1, AC018865.5, GTF2F2P2, RP11-311D14.1, RP11-597A11.3, SH2D7, CYCSP26, TMPRSS5, PANK4, EIF4A2P4, AC067940.1, COX7A2P1, KLF1, AC026954.6,
POU6F2, LONRF2P2, RP11-76E16.2, RGS13, OR10AE3P, RPL29P3, SOX21, PITX2, SUPT20HL1, AC092570.3, RP11-554D15.2, ST13P19, HMGN1P38, CRCT1, MED15P1, ARRDC5, OR2K2, MTND2P21, CTC-428G20.1, RPL34P18, MED15P7, GAPDHP75, AC073869.2, OR4A46P, HNRNPCL4,
TMPRSS11E, CH17-124M20.1, RP11-30B1.1, AC011295.1, RP1-172I22.1, RP11-210H10__A.1, RPL23AP81, RP1-274L7.4, ACTG1P12, RP11-404G16.2, TUBB8P8, PIERCE2, RP11-569G9.7, GS1-388B5.1, BPIFA1, FCF1P1, ST13P13, PPDPFL, PMS2P7, MAB21L1, RP11-720N19.1, GOLGA8S, PCARE, TGM7, RPS7P1,
RP11-54F2.1, FAM74A3, RP11-229P13.27, DEFA4, MYADML2, NCOR1P1, AC083873.4, RP11-420K14.6, HMGB3P22, PRDX1P1, FBXO39, FXYD3, HOXA13, RAB4B-EGLN2, CLCA1, H2AC10P, SOX3, AIFM3, ZNF324B, RP11-797J4.1, SGCG, RPSAP9, PIH1D1, RP11-685B14.1, SEPHS2,
PRDM6, GOLGA8G, CDC26, COX6B1P4, TRAV10, AL022578.1, ZNF226, RP11-12A2.1, AC004987.9, FATE1, EEF1A1P36, PXT1, AC005077.8, RP11-259G18.1, CCL15-CCL14, RP11-119H12.1, DNAJB5, RP11-382B18.3, SMR3B, CERS3, CD300LG, RP11-439L8.2, MGME1, CLC, PRAMEF19,
DNAJB4, TXNDC17, RP11-114G11.3, RBKS, TMEM60, CTD-3222D19.2, RP11-136I13.1, CCT6B, BECN1, NUTM2G, AKR7A2, TUBBP9, RP4-614C10.1, TRBV10-3, CAPNS2, RP11-447H19.3, TARBP2, RPL12P2, TREHP1, OSGIN1, MUC4, EXTL1, SAXO5, RP11-343C2.10, SUMO2P17,
ACOT1, RPL21P32, RP11-435F17.1, RPL13AP5, BNIP3P39, GLT8D1, WDR20, BCRP2, APOA4, RP4-791K14.2, RASD1, TMEM140, RP11-573M3.3, FYRD1, HRCT1, EVPLL, TTC33, CHCHD2P5, BTBD10P2, FTLP1, CTD-2006C1.13, RP11-79P5.10, SLC5A12, RPL5P1, RPL26P19,
IFRD2, HSPA8P5, ENDOG, SLC35H1, SNX5P1, MTCO1P48, ZNF248, RITA1, RPS4XP5, APPL2, PCDHB6, RP11-16F15.2, RP11-330L19.1, ART3, SMG1P6, RP11-467L13.5, KLHL38, RPSAP14, MEA1, LNP1, SOX2, OR11K1P, TRAF6, CDH12P2, ABITRAM,
ENPP7P2, ZNF706, RP11-144C15.2, SNHG28, SLC33A2, TULP1, PIGU, METTL17, ADRB2, NEURL1, CTB-47B8.1, RFESD, IPPK, ZBED8, GNB1L, NPM1P24, RBM14-RBM4, C2CD4B, RP11-831H9.11, ZC3H11B, PLK5, RP11-90E9.1, COX20P1, PMS2P1, RPS2P32,
GMDS, IP6K2, RNF34, RP11-494K3.2, RTL8B, SLC26A3, RPL7P19, RPS4XP8, H3-7, FXYD1, MTND2P29, C17orf67, NPM1P37, MRPS7, KLHDC3, C3orf86P, TMEM69, RPS2P7, GTF3C5, GSC, HNRNPA1P69, RP1-181J22.1, SEPTIN7P9, COQ10B, SCGB3A2
